Organism: Dictyostelium discoideum
Source: Gene Ontology annotations
Aspect: molecular function
Evidence codes: IBA biological aspect of ancestor

Genes annotated directly (1):
- DDB_G0275869 (hypothetical protein): enables, IBA

GO term: calcium ion sequestering activity
Binding to a calcium ion to prevent it from interacting with other partners or to inhibit its localization to the area of the cell or complex where it is active.
Identifier: GO:0140314
Parent terms: is a metal ion sequestering activity
